# ZNF121 (zinc finger protein 121)

Organism: Homo sapiens
Source: ChEA3 tissue library, lung
Content: genes co-expressed with the factor in samples of this tissue

Co-expressed genes (300):
CACNA1D, USP8, ATAD3C, LRRC69, NPM1P40, PRRG3, RNF168, ZNG1C, PSG2, SINHCAFP3, TPH1, NEUROD2, ZNF302, RP11-38O23.4, GON4L, RP11-44M6.3, GMFB, NDUFV3, SPG7, RPSAP48, ZNF397, S1PR2, STRIP2, LRAT, PLCE1,
RP11-325O24.5, HEPACAM, ZNF26, EFNA5, HNRNPA1P54, DPPA4, BMPR1B, LMOD3, BTBD7P1, OXA1L, RPS6KA6, ME2, GDPGP1, NCALD, TNFSF13B, AC006509.7, SLITRK4, DNASE1, CEBPZOS, RAB12, KCNJ2, DNMT3A, FBXL18, DOCK7, GPM6A,
RIPOR2, RNF152, PARD6B, FGF23, CNNM2, LCMT2, EYA1, TTC28, WIPF2, RRP15, PPM1K, NEGR1, CLIP1, BTBD9, AGO3, SHOX, PLEKHA3, MAFF, IDH2, STAG2, SLC60A2, SOX11, KCNJ15, ZNF562, MAVS,
IGHVII-30-43, CATSPER2, ZNF814, LIN52, FLVCR1, RP4-569D19.5, CXCL14, KAT7, PRRT2, YIPF4, ZNF587, MBD5, ZNF264, ZNF506, SLC35E3, APOOL, LRCH3, C2CD3, ZNF714, ZNF445, LRIG2, PUS7L, SCYL3, FOXP1, SCAND2P,
MORC2, NRDE2, ZBTB37, RP11-98J23.1, AL136097.1, ZNF426, MAPKAPK5, SLC13A5, MED28, C15orf40, TOR1AIP2, SMG1P4, AC009060.1, REV3L, HELB, MPV17L, FER, SEZ6, RP11-1023L17.2, STARD9, CHST12, NAALADL2, MGA, HYCC1, AAK1,
NABP1, SHPRH, MDM4, UBE2W, NPIPB4, UBN2, SZT2, ZNF493, ZNF891, DMAC2L, RNF115, NOL9, AP3B2, FBXL20, TNRC6B, AMFR, CTD-2245F17.3, RPS6KA5, GK5, FAM184B, MATR3, RP11-848G14.5, RP11-9J18.1, ZNF124, ZNF43,
CD47, CSPG4P12, ABRAXAS1, ACOT11, SLC38A9, XPNPEP3, GJD2, SLMAP, GPR82, ADAMTSL3, CYP3A5, SFT2D2, ZNF37BP, ZNF765, KCNB1, ZNF557, YY1P1, ODF2L, ALG10B, NUP214, ATP9B, CACNA1C, RNF24, NBPF9, IRGQ,
SENP5, ZNF793, PPIP5K2, PAQR8, RAD51D, ABCA6, INTU, NEDD4, ZNF419, CCDC30, NOPCHAP1, AC073333.1, LYRM7, ZPR1, VPS13B, OPHN1, RO60, ABCC9, ZC3H6, KCNC4, ZC3H8, TAF8, SMYD4, PEAK1, DGKH,
SCART1, CCDC144A, FSIP2, METTL2A, ZNF788P, ATXN3, METTL21A, SFXN2, SULT1B1, HRNR, FRK, TTC34, ZC3H14, WDPCP, CCDC144BP, ZNF8, MTO1, DMD, PCDH9, GFOD2, POLR2J3, CLN5, LCLAT1, FAM241A, RP11-974F13.5,
TTC7B, GABPB2, TPH2, ZNF675, KPNA5, ZNF844, RASEF, ZNF621, RBM28, SERPINA10, FAM227A, FAM228B, KIN, SPATA6L, ERVW-1, KIAA1328, RP11-124L9.1, EML6, SCAI, CRYBB2P1, HEMK1, METTL8, ANKLE1, ZC3H11D, GUSBP3,
ZNF519, DDHD1, OPRD1, ZNF431, CFAP54, INTS6, WTIP, MMS22L, RP11-21M7.2, RYR2, RP11-307A17.2, PCDHGA10, RILPL1, TMEM212, CNKSR3, ZNF736, MRPL42, ZNF480, ABCA9, ZNF665, HLA-DQA1, ARID1B, YAF2, HINFP, HERC2P9,
ASB3, ORC4, ZBTB20, ZNF280D, C2orf81, ZNF483, ZKSCAN3, USP33, ADAM32, S100PBP, CA5A, TBC1D32, TBCK, RPAP2, MTRFR, ACSF3, PIK3C3, SMAD2, NIBAN3, MIPOL1, PCDHGA8, LPP, ASPA, CHST6, ALMS1
